# ZNF467 (zinc finger protein 467)

Organism: Homo sapiens
Source: ChEA3 tissue library, lung
Content: genes co-expressed with the factor in samples of this tissue

Co-expressed genes (300):
RP1-229K20.5, GLT1D1, MTCYBP23, CEACAM3, MYBPC3, RP11-398A8.1, FCGR3B, RP4-669L17.8, TNFRSF10C, AC008984.7, OR52K3P, MTND3P12, CSF3R, RP11-925D8.3, MTND5P32, PTGS2, TREML5P, LARP1BP2, MMP25, ASPRV1, RP11-321E2.5, CXCR1, MGAM, ALG1L13P, NAMPT,
RP11-12A2.1, CLEC4D, CSF2RB, PHOSPHO1, CXCL8, TMEM88, OSM, VNN2, NAMPTP1, ATG2A, CXCR2, RP11-34P13.15, FMNL1, AQP9, NADK, HAL, DYSF, MXD1, TREML4, KDM6B, CFP, C10orf105, PROK2, RPL9P33, FPR1,
TULP2, CLEC4E, HCAR3, ZDHHC18, ADGRE3, LLNLF-173C4.1, C5AR1, MTND6P9, FOXO4, NFAM1, MNDA, ARRB2, LLNLF-173C4.2, CEACAM4, MTCO3P23, RP11-274B21.3, HRH2, CTD-2021A8.3, RAB24, RP11-47G11.2, LLNLF-176F2.1, JOSD1, RNF19B, WAS, RUBCNL,
RCBTB2P1, FBRS, LIPN, SLED1, RP11-274B21.4, MBD6, HNRNPA1P49, MEFV, ADGRG3, CYB5D1, RPS18P1, GPR27, CFAP144P2, SIRPD, LILRB2, REM2, TMCC3, BCL3, ZBTB7B, AMPD2, RASGRP4, RP11-779O18.2, PPIF, TLE3, RNF44,
CCR3, C19orf38, CAMKK2, TBKBP1, C5orf58, NECAB2, PBX2, TRIM25, AC015688.3, NFKB2, S100A8, BCL2A1, ESRRA, CIC, CHST15, MIDN, USF2, ULK1, NCF1B, PANX2, POU5F1P3, HCAR2, GAB2, FLT1P1, FFAR2,
CD300LB, S100A12, IRS2, RP11-206L10.2, ARL8A, RBKS, SIGLEC5, C17orf107, FITM1, AC096582.8, FCAR, RPL9P29, FPR2, CPPED1, XPO6, RASSF2, SUMO2P19, KIRREL2, CYP2D8P, KRT8P42, RP3-419C19.2, NCF2, FAM157A, BTNL8, LILRA1,
CICP23, PGLYRP1, NAMPTP3, SLC25A37, RP3-347M6.1, RP11-291L22.9, LILRB3, HID1, STX4, CHRNA10, SLC45A4, TSC22D4, CTSF, NFKBID, AC005517.3, CA15P1, OXER1, RP11-44F14.4, RP11-19J5.1, STX16-NPEPL1, BCL6, IVNS1ABP, TEX28, PITPNA, SH2B2,
NPEPL1, CCDC9, TLR4, SELL, ARAP3, RBMS1P1, VPS37C, MAP3K11, TLR6, TMEM121B, MRGPRE, SWT1, AC018755.18, BCORL1, RGS2, IL1RN, SPI1, RP11-678G14.6, PLXNC1, CBFA2T3, ITGAX, PPP1R15B, TMEM86B, TP53INP2, ITPRIP,
AC254788.1, MNT, PWWP2B, PPP1R15A, YBX2P1, S100A9, ATXN7L3, GDPD3, TNFAIP2, CHKB-CPT1B, ARL5B, DGAT2, GSK3A, NATD1, CAMKK1, OR2B11, FUT7, FRAT1, MLLT1, TREML2, NCF4, GAA, RTN3, TIGD3, RARA,
RXRA, WDTC1, MAN2A2, MARK2, IL36R, CCNJL, CSF2RBP1, FLOT2, NFKBIZ, GCA, CSRNP1, MKNK2, PTPRE, ADRA2B, ACSL1, NBEAL2, GLIS2, BTNL3, SLC25A28, ZMYND15, PDE9A, CTDNEP1, FAM209A, DPEP3, TNFRSF1A,
ARAP1, ZNF213, TMEM170B, NDUFB4P11, RP4-635A23.4, PELI1, RAB43, SLC38A10, LIMK2, ITPK1, HLX, PPP1R26, IQSEC2, AP5B1, RP11-34P13.16, TMEM94, PP2D1, PPIAP9, KCND1, NPDC1, SBNO2, OPRL1, ZNF385A, CPNE2, SLC9A8,
RP11-456P18.2, NHLH1, RNPEP, CR1, SEC14L1, DHX34, CLCN7, APOBEC3A, RUSF1, MAFG, MBOAT7, LLNLR-271C9.1, PKN1, RP11-665E10.1, CLEC4A, ATP5MC1P3, IL1B, KCNK7, GNB2, STX3, KLHL15, CYP2D6, MPZ, GCNT1P3, TRIM8
